# silver ion transmembrane transport (GO:1902601)

Organism: Mus musculus
Source: miEAA, GO Annotations indirect mature

microRNAs (4):
mmu-miR-15a-5p, mmu-miR-297a-5p, mmu-miR-541-5p, mmu-miR-324-3p
